GOBP_POSITIVE_REGULATION_OF_INTERLEUKIN_5_PRODUCTION
Homo sapiens, MSigDB 2026.2.Hs, GO biological process

positive regulation of interleukin-5 production

Exact source: GO:0032754

Members (14):
- TRAF3IP2 (TRAF3 interacting protein 2)
- IL33 (interleukin 33)
- IL33R (interleukin 33 receptor)
- GATA3 (GATA binding protein 3)
- PRKCZ (protein kinase C zeta)
- IL17RB (interleukin 17 receptor B)
- IL17B (interleukin 17B)
- IL17RA (interleukin 17 receptor A)
- RARA (retinoic acid receptor alpha)
- CRLF2 (cytokine receptor like factor 2)
- IL9 (interleukin 9)
- TSLP (thymic stromal lymphopoietin)
- IL1RAP (interleukin 1 receptor accessory protein)
- PDE4D (phosphodiesterase 4D)
